ZNF704 (zinc finger protein 704)
Homo sapiens, ChEA3 tissue library, urinary

Content: genes co-expressed with the factor in samples of this tissue

Co-expressed genes (300):
TIA1, SESN3, FREM1, FAT4, PCMTD2, PCM1, PEG3, FRAS1, KIAA1217, ITGA9, SETBP1, MECOM, RNF144A, RFX3, TP53BP1, KIDINS220, CHD6, SMAD4, NCOA2, MLH3, CHD9, PCDH18, TTC3, TGFBR3, PBX1,
PDS5B, TCF12, SEMA3D, TOGARAM1, MYO9A, UTRN, ZNF354C, TSC1, ZNF248, ZNF84, ZMYM2, AKAP11, ZFYVE16, NCOA1, ZNF33A, TRIP11, HMCN1, ATG2B, ZNF292, SYNE1, AKAP9, BPTF, SPATA13, PCMTD1, NYNRIN,
ATP9A, FBXL4, ERBB4, ADGRL3, TMTC2, WDFY3, POLI, DNAAF9, PPP1R9A, SCAF11, GTF2I, DACH2, THSD7A, ZNF776, TNKS, TRIB2, PTPN13, MAML2, ADD3, N4BP2, SOS2, RABGAP1, PDGFRA, ARID2, KLF12,
DOCK1, ZBTB44, ZC3H11A, MGA, SECISBP2L, ZBTB10, CSRNP3, GAB1, ZKSCAN1, CASD1, ZNF252P, ADAMTS16, ZNF132, ZNF334, ZNF577, PAN3, DNMT3A, COL21A1, MON2, CDH11, KMT2C, FAM117B, SULT1E1, MKLN1, EPHA4,
SMAD9, TBCK, SOS1, AGTR2, MAP3K1, ARB2A, ZNF780B, GPRASP1, HERC1, SENP7, ZNF559, COL4A5, NEBL, TRERF1, ZDHHC17, MAPK10, AFDN, ATRNL1, FZD4, ZNF160, PLCB1, ROBO2, PDE4D, PCGF3, CNTN1,
ZNF254, USP34, NAALADL2, PTGR3, ARHGAP5, TCF21, BLTP1, ZBTB37, SLC35E2B, KANSL1L, ADD1, KMT5B, EML4, MBTD1, ATP7A, HYDIN2, EPM2AIP1, DACH1, ZFP62, PTAR1, GUCY1A1, INSYN2A, HMGB1P41, MSI2, ALMS1,
SPG11, SPTLC2, ELN, LIMCH1, MAGI2, CTDSP2, STON1, FNDC3A, SESTD1, TBC1D9, CLCN5, ZFP3, KLHDC10, NHLRC2, PTCH1, ANGPT1, TTC17, ZNF441, BAZ2B, SF3B1, ZNF106, SNX13, LPP, RP11-183E9.2, ALDH1A2,
ZDHHC21, RNF150, OGN, GOLGA8N, ZNF181, PTPRG, HELZ, RBL2, NF1, SCN7A, ZNF594, ADAMTS15, RCOR3, TSPYL5, LIFR, HP1BP3, TANC1, MEST, CMTR2, ATF7IP, KAT6B, FLRT2, ZNF135, ZNF75D, ZNF641,
DICER1, PELI2, PIK3C3, ZFP14, PHACTR2, DOK6, NFAT5, PGAP1, GNAQ, PLCE1, PARD3B, KLHL24, CC2D2A, SETD2, CPED1, NKD1, DMTF1, ZNF43, DNAH1, ERCC6L2, ZNF91, IGF1R, NHLRC3, APPBP2, ST6GAL2,
NAALAD2, PALS1, FZD1, APLNR, TMEM168, ZNF618, TJP1, ZNF33B, AHI1, PPM1A, BCL2, RAB11FIP2, VPS13C, BACE1, ZNF69, NKAIN2, PKHD1, SCUBE3, UBR2, TET2, INTS3, BRD10, OLFML1, ARID1B, RIMBP2,
DDX6, ARHGAP28, MARF1, HIF3A, ZNF418, ZNF10, FTH1P26, SENP6, PDE5A, ADAM22, RALGAPA1, DOP1A, USP47, CEP162, UNC13C, COL3A1, DPY19L3, SLIT3, ZNF772, RP11-403E24.1, NOTCH2, LDLRAD4, OBSCN, H6PD, TMEM106B,
MARCHF6, KIF26B, HECTD1, MYO6, RBFOX2, DSEL, PRDM11, JMY, PTPRO, LATS1, PLEKHG1, PIK3C2A, TRIL, MRTFB, ZNF417, SYNE2, OXR1, HYDIN, SCAF8, SEMA5A, TTC14, NUMA1, ZYG11B, CCN4, SMG1P1
